Organism: Homo sapiens
Source: miEAA, GO Annotations indirect mature

microRNAs (11):
hsa-miR-3127-3p hsa-miR-1180-3p hsa-miR-4691-3p hsa-miR-335-5p hsa-miR-6756-3p hsa-miR-6856-3p hsa-miR-139-5p hsa-miR-26b-5p hsa-miR-4497 hsa-miR-4664-3p hsa-miR-449b-3p

microRNA set: negative regulation of non-membrane spanning protein tyrosine kinase activity (GO:1903996)
